methylenetetrahydrofolate dehydrogenase (NADP+) activity
Xenopus tropicalis, Gene Ontology annotations

Catalysis of the reaction: (6R)-5,10-methylene-5,6,7,8-tetrahydrofolate + NADP+ = (6R)-5,10-methenyltetrahydrofolate + NADPH.

Identifier: GO:0004488
Parent terms: is a oxidoreductase activity, acting on the CH-NH group of donors, NAD or NADP as acceptor
Aspect: molecular function
Evidence codes: IBA biological aspect of ancestor; IEA electronic annotation

Genes annotated directly (4):
- mthfd1 (methylenetetrahydrofolate dehydrogenase (NADP+ dependent) 1, methenyltetrahydrofolate cyclohydrolase, formyltetrahydrofolate synthetase): enables, IEA; IBA
- mthfd1l (methylenetetrahydrofolate dehydrogenase (NADP+ dependent) 1 like): enables, IEA
- mthfd2 (methylenetetrahydrofolate dehydrogenase (NADP+ dependent) 2, methenyltetrahydrofolate cyclohydrolase): enables, IEA; IBA
- mthfd2l (methylenetetrahydrofolate dehydrogenase (NADP+ dependent) 2 like): enables, IEA; IBA
